interphotoreceptor matrix
Homo sapiens, Harmonizome dataset COMPARTMENTS Text-mining Protein Localization Evidence Scores

A specialized extracellularc matrix that surrounds the photoreceptors of the retina and lies between them and the apical surface of the retinal pigment epithelium. The IPM has been implicated in several important activities required for photoreceptor function and maintenance. (Gene Ontology, GO_0033165)

Set type: cellular component
Association: protein-cellular component associations from automated text-mining of biomedical literature
Measurement: association by text-mining

Genes (7):
- KLHL27 (kelch like family member 27)
- CPM (carboxypeptidase M)
- BCKDHA (branched chain keto acid dehydrogenase E1 subunit alpha)
- GHRH (growth hormone releasing hormone)
- ABCC8 (ATP binding cassette subfamily C member 8)
- PROS1 (protein S)
- PTGS2 (prostaglandin-endoperoxide synthase 2)
